# PTOV1

Organism: Homo sapiens
Source: Harmonizome dataset Pathway Commons Protein-Protein Interactions
Set type: interacting protein
Association: protein-protein associations from low-throughput or high-throughput protein-protein interaction data
Measurement: association by data aggregation

prostate tumor overexpressed 1. This gene encodes a protein that was found to be overexpressed in prostate adenocarcinomas. The encoded protein was found to interact with the lipid raft protein flotillin-1 and shuttle it from the cytoplasm to the nucleus in a cell cycle dependent manner. Alternative splicing of this gene results in multiple transcript variants. [provided by RefSeq, Feb 2015] (NCBI Entrez Gene Database, 53635)

Genes (283):
A2ML1 ACSL1 ACSL3 ACSL4 AFG3L2 AGPS AIFM1 AKAP8L ALDH3A2 AMBRA1 APMAP ARFGEF1 ARFGEF2 ARL8B ATAD3A ATAD3B ATG14 ATP1A1 ATP1B3 ATP2A2 ATP2B4 ATP5F1A ATP5F1B ATP5F1C ATP5PB
ATP5PO ATR AUP1 AZGP1 B3GNT1 BCAP31 BECN1 CAD CANX CAPRIN1 CCDC85B CCDC85C CCNC CDK19 CERS1 CIP2A CLCC1 CLPB CLPTM1 CLPX COMT COPA COPB1 COPB2 CREBBP
CSNK2B CSTA CSTF1 CTSD CUL2 CYB5R3 CYP51A1 DDB1 DDOST DDX20 DHCR7 DHRS7 DHRS7B DMTN DNAJA1 DNAJA2 DNAJB12 DPM1 DVL1 DVL2 DVL3 DYNC1H1 DYNC1I2 DYNC1LI1 DYNC1LI2
DZIP3 E2F1 EMD EPHX1 ESYT1 ESYT2 FAF2 FANCD2 FAR1 FDFT1 FLOT1 G3BP1 GCN1 GDPD1 GGCT GLUD1 GNPAT GOLGA2 GPAT4 GSPT1 HACD3 HADHA HAX1 HDAC6 HEATR1
HECTD1 HLA-C HM13 HSD17B12 HSPA1B HSPA8 HSPD1 HUWE1 IPO7 IPO8 KCMF1 KLHDC2 KPNA2 LETM1 LMAN2 LMBR1 LPCAT1 LRPPRC LRRC59 MAX MDN1 MED12 MED13 MED13L MED14
MED15 MED16 MED17 MED20 MED23 MED24 MED25 MED26 MED27 MED29 MED4 MED8 MED9 MOGS MON2 MTDH MTX1 MYC NCLN NDUFS2 NDUFS3 NIPSNAP1 NLRX1 NOMO1 NOP58
NRBF2 NSDHL NUP205 NUP210 NUP93 OSBPL8 PARD3 PCBP1 PGAM5 PGRMC1 PGRMC2 PHGDH PIK3C3 PIK3R4 PIKFYVE PIN1 POLR2A POLR2B PPP1CA PPP1CB PPP1CC PPP1R13B PPP6C PPT1 PRICKLE3
PRKAR2A PRKDC PSMC6 PTGES2 PTPN1 PYCR2 RAB11A RAB14 RAB2A RAB4A RAB5B RAB5C RAB6A RAB7A RAB8A RACK1 RAD23B RAI14 RASSF7 RASSF9 RBBP4 RDH11 RDH13 RFC3 RPL14
RPL3 RPN1 RPS6 RTN4 RUBCN RUBCNL RUVBL1 S100A7 SACM1L SAPCD2 SCAMP3 SCCPDH SCFD1 SCO2 SEC22B SEC61A1 SEH1L SERPINB3 SERPINB4 SFN SLC25A3 SLC25A5 SLC27A4 SLC3A2 SLC7A5
SMC1A SMC3 SPAG5 SPRR2E SPTAN1 SPTLC1 SPTLC2 SRP68 SRP72 SRPRB STT3A STT3B SUCLA2 TBC1D15 TBC1D7 TBCD TCOF1 TFRC TIMM50 TM9SF4 TMCC2 TMED9 TMEM161A TMX1 TNPO1
TOMM70 TOR1AIP1 TP53BP2 TRABD TRAFD1 TRAP1 TRIM28 TRIP13 TSC1 TTI1 TUBA1B TUBA1C TUBB4B TUFM UBC UBE3C UNC45A USP16 UVRAG VAC14 VANGL1 VAT1 VCP WRNIP1 XPO1
XPO5 YME1L1 YWHAB YWHAE YWHAG YWHAQ YWHAZ ZWINT

Link: http://www.ncbi.nlm.nih.gov/gene/53635
